# KEGG_RETINOL_METABOLISM

Organism: Homo sapiens
Source: MSigDB 2026.2.Hs, KEGG legacy pathways

Retinol metabolism

Members (64):
- CYP2C19 (cytochrome P450 family 2 subfamily C member 19)
- UGT2B10 (UDP glucuronosyltransferase family 2 member B10)
- UGT1A9 (UDP glucuronosyltransferase family 1 member A9)
- CYP2A7 (cytochrome P450 family 2 subfamily A member 7)
- CYP4A11 (cytochrome P450 family 4 subfamily A member 11)
- CYP26B1 (cytochrome P450 family 26 subfamily B member 1)
- AWAT2 (acyl-CoA wax alcohol acyltransferase 2)
- RDH10 (retinol dehydrogenase 10)
- UGT2B11 (UDP glucuronosyltransferase family 2 member B11)
- CYP2B6 (cytochrome P450 family 2 subfamily B member 6)
- CYP2C9 (cytochrome P450 family 2 subfamily C member 9)
- RDH8 (retinol dehydrogenase 8)
- UGT1A7 (UDP glucuronosyltransferase family 1 member A7)
- CYP2C18 (cytochrome P450 family 2 subfamily C member 18)
- UGT2B4 (UDP glucuronosyltransferase family 2 member B4)
- UGT1A8 (UDP glucuronosyltransferase family 1 member A8)
- UGT1A3 (UDP glucuronosyltransferase family 1 member A3)
- ALDH1A1 (aldehyde dehydrogenase 1 family member A1)
- RPE65 (retinoid isomerohydrolase RPE65)
- LRAT (lecithin retinol acyltransferase)
- UGT1A4 (UDP glucuronosyltransferase family 1 member A4)
- UGT2A1 (UDP glucuronosyltransferase family 2 member A1 complex locus)
- CYP3A7 (cytochrome P450 family 3 subfamily A member 7)
- UGT1A1 (UDP glucuronosyltransferase family 1 member A1)
- CYP1A1 (cytochrome P450 family 1 subfamily A member 1)
- DGAT2 (diacylglycerol O-acyltransferase 2)
- CYP26C1 (cytochrome P450 family 26 subfamily C member 1)
- CYP26A1 (cytochrome P450 family 26 subfamily A member 1)
- UGT1A6 (UDP glucuronosyltransferase family 1 member A6)
- CYP3A4 (cytochrome P450 family 3 subfamily A member 4)
- RDH12 (retinol dehydrogenase 12)
- ALDH1A2 (aldehyde dehydrogenase 1 family member A2)
- CYP2A13 (cytochrome P450 family 2 subfamily A member 13)
- CYP4A22 (cytochrome P450 family 4 subfamily A member 22)
- ADH5 (alcohol dehydrogenase 5 (class III), chi polypeptide)
- UGT2A3 (UDP glucuronosyltransferase family 2 member A3)
- RDH5 (retinol dehydrogenase 5)
- ADH7 (alcohol dehydrogenase 7 (class IV), mu or sigma polypeptide)
- CYP1A2 (cytochrome P450 family 1 subfamily A member 2)
- ADH1B (alcohol dehydrogenase 1B (class I), beta polypeptide)
- UGT2B28 (UDP glucuronosyltransferase family 2 member B28)
- UGT1A10 (UDP glucuronosyltransferase family 1 member A10)
- UGT2B17 (UDP glucuronosyltransferase family 2 member B17)
- DHRS9 (dehydrogenase/reductase 9)
- BCO1 (beta-carotene oxygenase 1)
- CYP3A5 (cytochrome P450 family 3 subfamily A member 5)
- CYP2A6 (cytochrome P450 family 2 subfamily A member 6)
- PNPLA4 (patatin like domain 4, phospholipase and triacylglycerol lipase)
- DHRS3 (dehydrogenase/reductase 3)
- DGAT1 (diacylglycerol O-acyltransferase 1)
- ADH6 (alcohol dehydrogenase 6 (class V))
- CYP3A43 (cytochrome P450 family 3 subfamily A member 43)
- DHRS4L2 (dehydrogenase/reductase 4 like 2)
- RETSAT (retinol saturase)
- RDH16 (retinol dehydrogenase 16)
- ADH4 (alcohol dehydrogenase 4 (class II), pi polypeptide)
- UGT2B15 (UDP glucuronosyltransferase family 2 member B15)
- CYP2C8 (cytochrome P450 family 2 subfamily C member 8)
- ADH1C (alcohol dehydrogenase 1C (class I), gamma polypeptide)
- UGT2B7 (UDP glucuronosyltransferase family 2 member B7)
- DHRS4 (dehydrogenase/reductase 4)
- RDH11 (retinol dehydrogenase 11)
- ADH1A (alcohol dehydrogenase 1A (class I), alpha polypeptide)
- UGT1A5 (UDP glucuronosyltransferase family 1 member A5)

Exact source: hsa00830
